Organism: Homo sapiens
Source: Enrichr library Rummagene kinases
Set type: gene sets mined from supplementary tables of open-access papers
Resource: https://rummagene.com/

Genes (102):
- ABCG2 (ATP binding cassette subfamily G member 2 (JR blood group))
- ADCY1 (adenylate cyclase 1)
- ADGRL2 (adhesion G protein-coupled receptor L2)
- AMER1 (APC membrane recruitment protein 1)
- ANK3 (ankyrin 3)
- ARHGAP26 (Rho GTPase activating protein 26)
- ASXL2 (ASXL transcriptional regulator 2)
- ATR (ATR checkpoint kinase)
- BCL11B (BCL11 transcription factor B)
- BCL2 (BCL2 apoptosis regulator)
- BMPR2 (bone morphogenetic protein receptor type 2)
- BTK (Bruton tyrosine kinase)
- CAPN7 (calpain 7)
- CCT3 (chaperonin containing TCP1 subunit 3)
- CDC73 (cell division cycle 73)
- CDK13 (cyclin dependent kinase 13)
- CDKN2C (cyclin dependent kinase inhibitor 2C)
- CHN1 (chimerin 1)
- CNTN1 (contactin 1)
- CPS1 (carbamoyl-phosphate synthase 1)
- CSMD3 (CUB and Sushi multiple domains 3)
- CTNNB1 (catenin beta 1)
- CYP1B1 (cytochrome P450 family 1 subfamily B member 1)
- DDX5 (DEAD-box helicase 5)
- DNM2 (dynamin 2)
- EBF1 (EBF transcription factor 1)
- ELF4 (E74 like ETS transcription factor 4)
- ELOC (elongin C)
- EME2 (essential meiotic structure-specific endonuclease subunit 2)
- EPHB4 (EPH receptor B4)
- ERBB3 (erb-b2 receptor tyrosine kinase 3)
- ETV6 (ETS variant transcription factor 6)
- FAP (fibroblast activation protein alpha)
- FBXW7 (F-box and WD repeat domain containing 7)
- FGF3 (fibroblast growth factor 3)
- FLT3 (fms related receptor tyrosine kinase 3)
- FNDC4 (fibronectin type III domain containing 4)
- G3BP1 (G3BP stress granule assembly factor 1)
- GLI3 (GLI family zinc finger 3)
- GNAQ (G protein subunit alpha q)
- GSK3B (glycogen synthase kinase 3 beta)
- HERC2 (HECT and RLD domain containing E3 ubiquitin protein ligase 2)
- HOXA11 (homeobox A11)
- HSPA8 (heat shock protein family A (Hsp70) member 8)
- IDH1 (isocitrate dehydrogenase (NADP(+)) 1)
- IKBKE (inhibitor of nuclear factor kappa B kinase subunit epsilon)
- INHBA (inhibin subunit beta A)
- JAK2 (Janus kinase 2)
- KALRN (kalirin RhoGEF kinase)
- KLF4 (KLF transcription factor 4)
- MACF1 (microtubule actin crosslinking factor 1)
- MAP2K1 (mitogen-activated protein kinase kinase 1)
- MDH2 (malate dehydrogenase 2)
- MEN1 (menin 1)
- MLLT6 (MLLT6, PHD finger containing)
- MS4A1 (membrane spanning 4-domains A1)
- MTHFR (methylenetetrahydrofolate reductase)
- NAP1L1 (nucleosome assembly protein 1 like 1)
- NBN (nibrin)
- NDRG1 (N-myc downstream regulated 1)
- NQO1 (NAD(P)H quinone dehydrogenase 1)
- NRAS (NRAS proto-oncogene, GTPase)
- NUP210 (nucleoporin 210)
- NUTM1 (NUT midline carcinoma family member 1)
- OR5L1 (olfactory receptor family 5 subfamily L member 1)
- OR5L2 (olfactory receptor family 5 subfamily L member 2)
- PARP1 (poly(ADP-ribose) polymerase 1)
- PDCD1 (programmed cell death 1)
- PDGFRA (platelet derived growth factor receptor alpha)
- PIK3C2G (phosphatidylinositol-4-phosphate 3-kinase catalytic subunit type 2 gamma)
- PLK1 (polo like kinase 1)
- PMS2 (PMS1 homolog 2, mismatch repair system component)
- PPP2R1A (protein phosphatase 2 scaffold subunit Aalpha)
- PRKDC (protein kinase, DNA-activated, catalytic subunit)
- PTPN13 (protein tyrosine phosphatase non-receptor type 13)
- RAB35 (RAB35, member RAS oncogene family)
- RAD50 (RAD50 double strand break repair protein)
- REL (REL proto-oncogene, NF-kB subunit)
- RHEB (Ras homolog, mTORC1 binding)
- ROBO3 (roundabout guidance receptor 3)
- RYR1 (ryanodine receptor 1)
- SDHAF2 (succinate dehydrogenase complex assembly factor 2)
- SETBP1 (SET binding protein 1)
- SI (sucrase-isomaltase)
- SLIT2 (slit guidance ligand 2)
- SMARCA4 (SWI/SNF related BAF chromatin remodeling complex subunit ATPase 4)
- SOX10 (SRY-box transcription factor 10)
- SRSF2 (serine and arginine rich splicing factor 2)
- SUFU (SUFU negative regulator of hedgehog signaling)
- SVEP1 (sushi, von Willebrand factor type A, EGF and pentraxin domain containing 1)
- TFDP1 (transcription factor Dp-1)
- TFDP3 (transcription factor Dp family member 3)
- TLE1 (TLE family member 1, transcriptional corepressor)
- TOP2A (DNA topoisomerase II alpha)
- TPM3 (tropomyosin 3)
- TSHZ2 (teashirt zinc finger homeobox 2)
- TYRP1 (tyrosinase related protein 1)
- VDAC2 (voltage dependent anion channel 2)
- WNT5A (Wnt family member 5A)
- XRCC3 (X-ray repair cross complementing 3)
- ZBTB16 (zinc finger and BTB domain containing 16)
- ZNF750 (zinc finger protein 750)

Set: PMC8296534-12885 2021 8309 MOESM1 ESM.docx-0-AKT3 AKT3
Study: PMC8296534
